Organism: Homo sapiens
Source: Enrichr library Rummagene transcription factors
Set type: gene sets mined from supplementary tables of open-access papers
Resource: https://rummagene.com/

Genes (38):
- ADGRL1 (adhesion G protein-coupled receptor L1)
- ANKLE1 (ankyrin repeat and LEM domain containing 1)
- ARHGAP45 (Rho GTPase activating protein 45)
- BRME1 (break repair meiotic recombinase recruitment factor 1)
- BTBD2 (BTB domain containing 2)
- CATSPERD (catsper channel auxiliary subunit delta)
- CD320 (CD320 molecule)
- DIRAS1 (DIRAS family GTPase 1)
- FDX2 (ferredoxin 2)
- FSTL3 (follistatin like 3)
- GNG7 (G protein subunit gamma 7)
- GRIN3B (glutamate ionotropic receptor NMDA type subunit 3B)
- HMG20B (high mobility group 20B)
- KXD1 (KxDL motif containing 1)
- LSM4 (LSM4 homolog, U6 small nuclear RNA and mRNA degradation associated)
- LSM7 (LSM7 homolog, U6 small nuclear RNA and mRNA degradation associated)
- MAP2K7 (mitogen-activated protein kinase kinase 7)
- MCEMP1 (mast cell expressed membrane protein 1)
- MED16 (mediator complex subunit 16)
- MED26 (mediator complex subunit 26)
- NWD1 (NACHT and WD repeat domain containing 1)
- PGPEP1 (pyroglutamyl-peptidase I)
- PTBP1 (polypyrimidine tract binding protein 1)
- PTPRS (protein tyrosine phosphatase receptor type S)
- RETN (resistin)
- RPS15 (ribosomal protein S15)
- SMIM7 (small integral membrane protein 7)
- TIMM29 (translocase of inner mitochondrial membrane 29)
- TM6SF2 (transmembrane 6 superfamily member 2)
- TRAPPC5 (trafficking protein particle complex subunit 5)
- TRIR (telomerase RNA component interacting RNase)
- UNC13A (unc-13 homolog A)
- USE1 (unconventional SNARE in the ER 1)
- USHBP1 (USH1 protein network component harmonin binding protein 1)
- WDR83OS (WD repeat domain 83 opposite strand)
- YJU2B (YJU2 splicing factor homolog B)
- ZGLP1 (zinc finger GATA like protein 1)
- ZNF791 (zinc finger protein 791)

Gene set: PMC5369016-12885 2017 3206 MOESM3 ESM.docx-0-MEF2B MEF2B
Study: PMC5369016
